Apoptotic Dna Damage
Homo sapiens, Harmonizome dataset DisGeNET Gene-Disease Associations

Link: https://www.disgenet.org/browser/0/1/0/C1112338
Set type: disease
Association: gene-disease associations curated from genetic association studies
Measurement: genetic association by data aggregation from genome-wide association and other genetic association studies

Genes (7):
BCL2 CASP3 COL11A2 FOXM1 KLF6 PARP1 TP53
